# SELL

Organism: Homo sapiens
Source: Harmonizome dataset MSigDB Cancer Gene Co-expression Modules
Set type: co-expressed gene
Association: gene-gene associations by co-expression of genes across collections of microarray samples
Measurement: gene expression by microarray or RNA-seq

selectin L. This gene encodes a cell surface adhesion molecule that belongs to a family of adhesion/homing receptors. The encoded protein contains a C-type lectin-like domain, a calcium-binding epidermal growth factor-like domain, and two short complement-like repeats. The gene product is required for binding and subsequent rolling of leucocytes on endothelial cells, facilitating their migration into secondary lymphoid organs and inflammation sites. Single-nucleotide polymorphisms in this gene have been associated with various diseases including immunoglobulin A nephropathy. Alternatively spliced transcript variants have been found for this gene. [provided by RefSeq, Oct 2009] (NCBI Entrez Gene Database, 6402)

Genes (47):
- LYN (LYN proto-oncogene, Src family tyrosine kinase)
- DAZAP2 (DAZ associated protein 2)
- EVI2B (ecotropic viral integration site 2B)
- PTPN6 (protein tyrosine phosphatase non-receptor type 6)
- LSP1 (lymphocyte specific protein 1)
- FMNL1 (formin like 1)
- CYTH4 (cytohesin 4)
- STAT6 (signal transducer and activator of transcription 6)
- GIT2 (GIT ArfGAP 2)
- PAK2 (p21 (RAC1) activated kinase 2)
- WAS (WASP actin nucleation promoting factor)
- ARPC3 (actin related protein 2/3 complex subunit 3)
- LRCH4 (leucine rich repeats and calponin homology domain containing 4)
- TCIRG1 (T cell immune regulator 1, ATPase H+ transporting V0 subunit a3)
- GMIP (GEM interacting protein)
- RNASET2 (ribonuclease T2)
- MX2 (MX dynamin like GTPase 2)
- GPSM3 (G protein signaling modulator 3)
- MYD88 (MYD88 innate immune signal transduction adaptor)
- SELL (selectin L)
- ARRB2 (arrestin beta 2)
- HCLS1 (hematopoietic cell-specific Lyn substrate 1)
- CASP4 (caspase 4)
- SKAP2 (src kinase associated phosphoprotein 2)
- OSBPL8 (oxysterol binding protein like 8)
- MCL1 (MCL1 apoptosis regulator, BCL2 family member)
- HSD17B11 (hydroxysteroid 17-beta dehydrogenase 11)
- ACAP2 (ArfGAP with coiled-coil, ankyrin repeat and PH domains 2)
- DPEP2 (dipeptidase 2)
- THEMIS2 (thymocyte selection associated family member 2)
- CASP1 (caspase 1)
- FXYD5 (FXYD domain containing ion transport regulator 5)
- CMTM6 (CKLF like MARVEL transmembrane domain containing 6)
- GMFG (glia maturation factor gamma)
- ARHGDIB (Rho GDP dissociation inhibitor beta)
- RIPOR2 (RHO family interacting cell polarization regulator 2)
- JUNB (JunB proto-oncogene, AP-1 transcription factor subunit)
- USP3 (ubiquitin specific peptidase 3)
- HLA-B (major histocompatibility complex, class I, B)
- CNPY3 (canopy FGF signaling regulator 3)
- CD53 (CD53 molecule)
- ICAM3 (intercellular adhesion molecule 3)
- LRRFIP1 (LRR binding FLII interacting protein 1)
- LAPTM5 (lysosomal protein transmembrane 5)
- B2M (beta-2-microglobulin)
- CORO1A (coronin 1A)
- TRIM38 (tripartite motif containing 38)

Link: http://www.broadinstitute.org/gsea/msigdb/cards/GNF2_SELL
